Organism: Mus musculus
Source: Rat Genome Database disease ontology annotations
Evidence codes: IAGP association of genotype and phenotype; ISO sequence orthology

Genes annotated directly (2):
- Slc26a4 (solute carrier family 26, member 4): ISO from ClinVar PMID:16570074
- Atp6v1b1 (ATPase, H+ transporting, lysosomal V1 subunit B1): IAGP from MouseDO

Further genes annotated to more specific terms (7):
Lmna, Myo7a, Foxi1, Ceacam16, Otog, Pax3, Kcnj10

Disease: enlarged vestibular aqueduct
A vestibular disease that is characterized by progressive hearing loss resulting from congenital enlargement of the vestibular aqueducts.
Identifier: DOID:0050332
Synonyms: EVA; large vestibular aqueduct
Parent terms: is a vestibular disease
Child terms with annotated genes: autosomal recessive nonsyndromic deafness 4 (8)
